Compounds and their targets, Probes & Drugs
Organism: Homo sapiens

TP-061: SNRNP200 (inhibitor; biochemical pActivity 7.66; cellular pActivity 5.13)
MANASSANTIN B: SOAT1 (biochemical pActivity 4.09); EPAS1 (cellular pActivity 8.52); HIF1A (cellular pActivity 8.52)
Nonanoic acid biphenyl-2-ylamide: SOAT1 (biochemical pActivity 4.19; cellular pActivity 4.19)
Octanoic acid biphenyl-2-ylamide: SOAT1 (biochemical pActivity 4.21; cellular pActivity 4.21)
CAY10485: SOAT1 (biochemical pActivity 4.22); SOAT2 (biochemical pActivity 4.02)
Linoleamide: SOAT1 (biochemical pActivity 4.31); TRPV2 (cellular pActivity 5.79)
DIETHYL PYROCARBONATE: SOAT1 (biochemical pActivity 4.36)
SCH-48461: SOAT1 (biochemical pActivity 4.66)
PD162408: SOAT1 (biochemical pActivity 4.89)
T863: SOAT1 (biochemical pActivity 4.92); DGAT1 (inhibitor; biochemical pActivity 7.82; cellular pActivity 7.81)
(20R)-Protopanaxadiol: SOAT1 (biochemical pActivity 5.0)
FCE 28654: SOAT1 (biochemical pActivity 5.25); ACAT (biochemical pActivity 5.78)
DGAT-1 inhibitor 2: SOAT1 (biochemical pActivity 5.28); DGAT1 (biochemical pActivity 8.05; cellular pActivity 7.82)
CHEMBL2334539: SOAT1 (biochemical pActivity 5.38; cellular pActivity 5.38); SOAT2 (biochemical pActivity 9.05; cellular pActivity 9.05)
CL-277082: SOAT1 (biochemical pActivity 6.09); ACAT (biochemical pActivity 6.75)
BEAUVERIOLIDE I: SOAT1 (biochemical pActivity 6.16; cellular pActivity 6.22); SOAT2 (biochemical pActivity 4.7; cellular pActivity 4.7)
Pyripyropene A: SOAT1 (biochemical pActivity 6.19); SOAT2 (biochemical pActivity 7.16; cellular pActivity 6.68)
BEAUVERIOLIDE III: SOAT1 (biochemical pActivity 6.22; cellular pActivity 5.26); SOAT2 (biochemical pActivity 5.51)
RP 73163: SOAT1 (biochemical pActivity 6.57; cellular pActivity 6.88); ACAT (biochemical pActivity 6.75)
Lophine: SOAT1 (biochemical pActivity 6.58)
Oleyl Anilide: SOAT1 (biochemical pActivity 6.85; cellular pActivity 6.85); SOAT2 (biochemical pActivity 6.77; cellular pActivity 6.77); ACAT (biochemical pActivity 4.58)
PD067796: SOAT1 (biochemical pActivity 7.0)
RP-73163: SOAT1 (biochemical pActivity 7.0)
AZD3988: SOAT1 (biochemical pActivity 7.1); DGAT1 (inhibitor; biochemical pActivity 9.22; cellular pActivity 9.22)
RP 70676: SOAT1 (biochemical pActivity 7.28; cellular pActivity 7.4); ACAT (biochemical pActivity 7.36); ACAT1 (biochemical pActivity 7.36)
ACAT-IN-1 cis isomer: SOAT1 (biochemical pActivity 7.4)
EFLUCIMIBE: SOAT1 (biochemical pActivity 7.41); SOAT2 (biochemical pActivity 6.96); ACAT1 (biochemical pActivity 7.23)
CP-113818: SOAT1 (biochemical pActivity 7.66)
PD-129337: SOAT1 (biochemical pActivity 7.77); ACAT (biochemical pActivity 7.77)
TEI-6522: SOAT1 (biochemical pActivity 7.8); ACAT (biochemical pActivity 7.89)
LECIMIBIDE: SOAT1 (biochemical pActivity 8.0; cellular pActivity 6.04); SOAT2 (biochemical pActivity 8.0); ACAT1 (biochemical pActivity 6.62)
TMP-153: SOAT1 (biochemical pActivity 8.24)
ATRACTYLENOLIDE III: SOAT1 (cellular pActivity 4.26)
Pipercide: SOAT1 (cellular pActivity 5.43)
Pyripyropene A: SOAT2 (biochemical pActivity 9.0; cellular pActivity 6.96)
PD119280: SOAT2 (cellular pActivity 5.35); SOAT1 (cellular pActivity 5.54)
PD079023: SOD1 (biochemical pActivity 4.92)
PD195031: SOD1 (cross-linking agent; covalent)
Tetrathiomolybdate: SOD1 (inhibitor)
Ammonium tetrathiomolybdate: SOD1 (inhibitor)
